# PMC8519939-41525 2021 248 MOESM5 ESM.xlsx-TGFB UP V1 DN-Ensemble Gene ID

Organism: Homo sapiens
Source: Enrichr library Rummagene signatures
Set type: gene sets mined from supplementary tables of open-access papers
Resource: https://rummagene.com/

Labelled up (193):
JADE2, ZFP64, COL4A1, MPPED2, SSX3, RAB11FIP2, RBM47, PAQR5, SAP30, HAPLN1, THBD, CCDC51, SLC30A1, TBX19, TRO, EHF, PGBD5, GNE, CHST7, UGT8, RASL10A, GOLPH3L, SSX4, BIRC3, ANKMY1,
UPK2, EYA4, RIMS2, IGFBP1, TFAP2A, SSX1, H2AC4, CAVIN2, FSTL3, HSF2, SERTAD2, NR2F2, SSX2, TP53BP1, GIT2, HSD3B2, ZNF512B, MYBL1, VAV3, NUDT18, POLL, CHRNG, EHHADH, CXCL1, NPAS1,
TF, FANCF, GATA3, ZXDC, MINPP1, GNAI1, YJU2B, ID1, IFT74, SSX8P, ARID5B, ZPBP, MAP3K19, ANGPTL4, SKP2, GPRC5C, SPRY2, SMAD7, BRME1, RAB38, RASGRF1, ZNF652, TMCC2, BAG4, GCH1,
FRAT2, HSPG2, ADRB2, ZMYND8, ZNF395, RGS2, FNDC3B, PTCH1, PEX11B, FHL3, TEK, WNT8B, RNF43, TRPM4, FAM13A, RAI2, FBXL14, SNAPC4, FGF6, SSX7, CYP2E1, SLC35A1, PRX, MRPS6, IRF1,
TLR5, NUDT6, SPRY1, IFIT1B, SLC5A3, IRX5, H2AC8, RDH16, FOXO4, DUSP4, OTUB2, ZNF184, CXCL3, LGR4, ACKR3, ATRNL1, IRF5, AVPI1, HS3ST1, MITF, OR7A17, EIF2AK3, SSX5, CAV3, PCBP3,
MAPKBP1, SSX2B, BDKRB2, MUSK, CDKN1B, RIGI, DUSP6, ENTPD7, PLEKHF1, IFIT1, FBXL15, ANKMY2, CXADR, PRR15L, PLA2G12A, SYBU, EVI2A, SAV1, MLYCD, KIF18A, IFIT2, SSX9P, STK38L, BCL6, TBC1D22B,
TMEM131L, ID2, OR7A10, NRSN2, CITED2, FRS3, RAB33A, AP1AR, NPEPPS, TM7SF3, OSR2, RPP25, SSX6P, PTGER4, ZNF292, FRMD4B, PPP1R3D, PEX12, ISL1, HILPDA, HSD3B1, MN1, GPR39, CHRND, IFIT3,
BET1L, NUFIP1, RGL1, SSX4B, CXCL2, SEPTIN4, ADAMTS1, PLXNA2, MRM1, TUFT1, FAM234B, IL36G, SH3TC2, PIK3R3, KITLG, SMPD2, PTX3, ZNF696

Study: PMC8519939
